Organism: Xenopus tropicalis
Source: Gene Ontology annotations
Aspect: molecular function
Evidence codes: IBA biological aspect of ancestor; IEA electronic annotation

Genes annotated directly (2):
- pcyox1: enables, IEA; IBA
- pcyox1l: enables, IEA; IBA

GO term: prenylcysteine oxidase activity
Catalysis of the reaction: S-prenyl-L-cysteine + O2 + H2O = a prenal + L-cysteine + H2O2.
Identifier: GO:0001735
Parent terms: is a oxidoreductase activity, acting on a sulfur group of donors, oxygen as acceptor
